# HP_ABSENT_NATURAL_KILLER_CELLS

Organism: Homo sapiens
Source: MSigDB 2026.2.Hs, Human Phenotype Ontology

Absent natural killer cells. Absence of detectable circulating NK cells, commonly characterized as CD3-CD19- and CD16+ or CD56+ lymphocytes, in the blood. Usually, less than 20 cells per microlitre is considered to be an absence. [https://orcid.org/0000-0002-0736-9199]

Members (5):
RAG2 DCLRE1C RAG1 JAK3 GINS1

Exact source: HP:0040219
